Organism: Mus musculus
Source: Mouse Genome Informatics, Mammalian Phenotype annotations of single-gene genotypes

Genes whose perturbation gives this phenotype (3):
- Abcc9 (ATP-binding cassette, sub-family C member 9): Abcc9<tm1Cfb>/Abcc9<tm1Cfb> PMID:12122112
- Kcnj8 (potassium inwardly-rectifying channel, subfamily J, member 8): Kcnj8<tm1Sse>/Kcnj8<tm1Sse> PMID:11984590
- Sgcg (sarcoglycan, gamma (dystrophin-associated glycoprotein)): Sgcg<tm1Mcn>/Sgcg<tm1Mcn> PMID:14982859

Phenotype: coronary artery spasm
a multi-factorial, transient, and abrupt reduction of luminal diameter of an epicardial coronary artery due to inappropriate constriction of coronary smooth muscle that can generate distal ischemia
Identifier: MP:0031192
Synonyms: coronary artery vasospasm; coronary spasm; coronary vasospasm
Parent terms: is a abnormal blood vessel physiology
